# positive regulation of dendritic spine development

Organism: Gallus gallus
Source: Gene Ontology annotations
Aspect: biological process
Evidence codes: IEA electronic annotation; ISS sequence or structural similarity

Any process that increases the rate, frequency, or extent of dendritic spine development, the process whose specific outcome is the progression of the dendritic spine over time, from its formation to the mature structure.

Genes annotated directly (3):
- EURL: involved in, ISS
- PALM (paralemmin): involved in, ISS PMID:18287537
- LLPH (LLP homolog, long-term synaptic facilitation factor): involved in, ISS

Genes annotated directly: involved in, IEA (6):
- CAMK1 (calcium/calmodulin dependent protein kinase I)
- C21orf91 (C21orf91 homolog)
- NEURL1 (neuralized E3 ubiquitin protein ligase 1)
- PSEN1 (presenilin 1)
- DLG5 (discs large MAGUK scaffold protein 5)
- FOXO6 (forkhead box O6)

Further genes annotated to more specific terms (5):
- CAPRIN2 (caprin family member 2)
- CUX2 (cut like homeobox 2)
- DBN1 (drebrin 1)
- PAFAH1B1 (platelet activating factor acetylhydrolase 1b regulatory subunit 1)
- RELN (reelin)

Identifier: GO:0060999
Parent terms: is a positive regulation of developmental process; is a regulation of dendritic spine development
Regulates: positively regulates dendritic spine development
Child terms with annotated genes: positive regulation of dendritic spine morphogenesis (5)
